Organism: Mus musculus
Source: Gene Ontology annotations
Aspect: biological process
Evidence codes: IGI genetic interaction; IMP mutant phenotype

Genes annotated directly (3):
- Ifng (interferon gamma): acts upstream of or within, IMP (occurs in blood) PMID:17003472
- Hs3st3b1 (heparan sulfate (glucosamine) 3-O-sulfotransferase 3B1): acts upstream of or within, IGI with Hs3st3a1 (occurs in blood) PMID:38944161
- Hs3st3a1 (heparan sulfate (glucosamine) 3-O-sulfotransferase 3A1): acts upstream of or within, IGI with Hs3st3b1 (occurs in blood) PMID:38944161

Further genes annotated to more specific terms (12):
Agmat, Arg1, Arg2, Asl, Ass1, Cebpa, Cps1, Fh1, Htt, Nags, Nr1h4, Otc

GO term: urea metabolic process
The chemical reactions and pathways involving urea, the water soluble compound O=C-(NH2)2.
Identifier: GO:0019627
Synonyms: urea metabolism
Parent terms: is a small molecule metabolic process; is a nitrogen cycle metabolic process
Child terms with annotated genes: urea cycle (12)
